microRNA set: negative regulation of glucocorticoid receptor signaling pathway (GO:2000323)
Species: Homo sapiens
Database: miEAA, GO Annotations indirect mature

microRNAs (284):
hsa-let-7a-5p, hsa-let-7b-5p, hsa-let-7c-5p, hsa-let-7d-5p, hsa-let-7e-5p, hsa-let-7f-5p, hsa-let-7g-5p, hsa-let-7i-5p, hsa-miR-103a-3p, hsa-miR-103b, hsa-miR-106b-5p, hsa-miR-107, hsa-miR-10a-5p, hsa-miR-10b-3p, hsa-miR-10b-5p, hsa-miR-1193, hsa-miR-1199-5p, hsa-miR-1207-3p, hsa-miR-1227-5p, hsa-miR-1228-3p, hsa-miR-122b-3p, hsa-miR-1233-5p, hsa-miR-124-3p, hsa-miR-1252-5p, hsa-miR-1266-3p,
hsa-miR-1273h-5p, hsa-miR-1277-5p, hsa-miR-128-1-5p, hsa-miR-128-2-5p, hsa-miR-129-5p, hsa-miR-1290, hsa-miR-130b-3p, hsa-miR-130b-5p, hsa-miR-136-5p, hsa-miR-140-3p, hsa-miR-141-3p, hsa-miR-142-3p, hsa-miR-146b-3p, hsa-miR-147a, hsa-miR-149-3p, hsa-miR-152-3p, hsa-miR-152-5p, hsa-miR-1539, hsa-miR-17-5p, hsa-miR-182-5p, hsa-miR-186-3p, hsa-miR-18a-3p, hsa-miR-1976, hsa-miR-19a-3p, hsa-miR-19b-3p,
hsa-miR-203a-3p, hsa-miR-20a-5p, hsa-miR-20b-5p, hsa-miR-21-3p, hsa-miR-21-5p, hsa-miR-2113, hsa-miR-216b-3p, hsa-miR-2276-5p, hsa-miR-2277-3p, hsa-miR-2277-5p, hsa-miR-24-3p, hsa-miR-2467-5p, hsa-miR-26a-5p, hsa-miR-26b-5p, hsa-miR-27a-3p, hsa-miR-27b-3p, hsa-miR-28-3p, hsa-miR-29a-3p, hsa-miR-29b-3p, hsa-miR-29c-3p, hsa-miR-302a-3p, hsa-miR-302b-3p, hsa-miR-302b-5p, hsa-miR-302c-3p, hsa-miR-302d-3p,
hsa-miR-302d-5p, hsa-miR-302e, hsa-miR-3074-3p, hsa-miR-30b-3p, hsa-miR-3122, hsa-miR-3129-3p, hsa-miR-3130-3p, hsa-miR-3136-3p, hsa-miR-3167, hsa-miR-3175, hsa-miR-3188, hsa-miR-3195, hsa-miR-324-5p, hsa-miR-335-5p, hsa-miR-33a-5p, hsa-miR-33b-3p, hsa-miR-340-5p, hsa-miR-34a-3p, hsa-miR-34a-5p, hsa-miR-34c-3p, hsa-miR-3612, hsa-miR-3622a-5p, hsa-miR-3674, hsa-miR-3680-3p, hsa-miR-3689a-3p,
hsa-miR-3689b-3p, hsa-miR-3689c, hsa-miR-3692-3p, hsa-miR-370-5p, hsa-miR-372-3p, hsa-miR-373-3p, hsa-miR-3913-5p, hsa-miR-3927-3p, hsa-miR-3929, hsa-miR-3939, hsa-miR-3942-5p, hsa-miR-3944-5p, hsa-miR-3974, hsa-miR-3975, hsa-miR-4260, hsa-miR-4263, hsa-miR-4269, hsa-miR-4280, hsa-miR-4284, hsa-miR-4303, hsa-miR-4305, hsa-miR-4320, hsa-miR-4323, hsa-miR-4325, hsa-miR-4423-3p,
hsa-miR-4444, hsa-miR-4458, hsa-miR-4468, hsa-miR-4474-3p, hsa-miR-4478, hsa-miR-4479, hsa-miR-4494, hsa-miR-4496, hsa-miR-449b-3p, hsa-miR-4500, hsa-miR-450a-1-3p, hsa-miR-450a-2-3p, hsa-miR-450b-3p, hsa-miR-450b-5p, hsa-miR-4514, hsa-miR-4524b-3p, hsa-miR-4529-5p, hsa-miR-4533, hsa-miR-4635, hsa-miR-4643, hsa-miR-4649-3p, hsa-miR-4650-3p, hsa-miR-4677-3p, hsa-miR-4684-5p, hsa-miR-4692,
hsa-miR-4703-5p, hsa-miR-4706, hsa-miR-4728-5p, hsa-miR-4735-5p, hsa-miR-4742-5p, hsa-miR-4747-5p, hsa-miR-4749-5p, hsa-miR-4753-5p, hsa-miR-4793-3p, hsa-miR-483-3p, hsa-miR-484, hsa-miR-485-5p, hsa-miR-494-3p, hsa-miR-5004-3p, hsa-miR-5010-3p, hsa-miR-504-5p, hsa-miR-507, hsa-miR-5089-5p, hsa-miR-510-5p, hsa-miR-513a-5p, hsa-miR-515-3p, hsa-miR-515-5p, hsa-miR-5196-5p, hsa-miR-519a-3p, hsa-miR-519b-3p,
hsa-miR-519c-3p, hsa-miR-519d-3p, hsa-miR-519e-3p, hsa-miR-519e-5p, hsa-miR-520a-3p, hsa-miR-520b-3p, hsa-miR-520c-3p, hsa-miR-520d-3p, hsa-miR-520e-3p, hsa-miR-526b-5p, hsa-miR-532-3p, hsa-miR-548a-3p, hsa-miR-548ac, hsa-miR-548ae-3p, hsa-miR-548ah-3p, hsa-miR-548aj-3p, hsa-miR-548am-3p, hsa-miR-548aq-3p, hsa-miR-548ar-3p, hsa-miR-548az-3p, hsa-miR-548az-5p, hsa-miR-548bb-3p, hsa-miR-548d-3p, hsa-miR-548e-3p, hsa-miR-548f-3p,
hsa-miR-548h-3p, hsa-miR-548j-3p, hsa-miR-548t-5p, hsa-miR-548x-3p, hsa-miR-548z, hsa-miR-552-5p, hsa-miR-557, hsa-miR-5571-5p, hsa-miR-5572, hsa-miR-5582-3p, hsa-miR-5582-5p, hsa-miR-5583-5p, hsa-miR-5692a, hsa-miR-5692b, hsa-miR-5692c, hsa-miR-5699-5p, hsa-miR-5702, hsa-miR-576-5p, hsa-miR-580-3p, hsa-miR-580-5p, hsa-miR-603, hsa-miR-6069, hsa-miR-6073, hsa-miR-6077, hsa-miR-6124,
hsa-miR-6134, hsa-miR-614, hsa-miR-6165, hsa-miR-619-5p, hsa-miR-642a-5p, hsa-miR-650, hsa-miR-6505-3p, hsa-miR-6506-5p, hsa-miR-651-3p, hsa-miR-6513-5p, hsa-miR-6715b-5p, hsa-miR-6728-5p, hsa-miR-6730-5p, hsa-miR-6734-3p, hsa-miR-6750-3p, hsa-miR-6751-3p, hsa-miR-6752-3p, hsa-miR-6762-5p, hsa-miR-6768-3p, hsa-miR-6776-3p, hsa-miR-6777-5p, hsa-miR-6778-5p, hsa-miR-6779-5p, hsa-miR-6780a-5p, hsa-miR-6782-3p,
hsa-miR-6785-5p, hsa-miR-6793-3p, hsa-miR-6799-5p, hsa-miR-6807-5p, hsa-miR-6812-3p, hsa-miR-6818-5p, hsa-miR-6825-5p, hsa-miR-6826-5p, hsa-miR-6831-5p, hsa-miR-6840-3p, hsa-miR-6844, hsa-miR-6845-5p, hsa-miR-6875-3p, hsa-miR-6883-5p, hsa-miR-6884-3p, hsa-miR-6884-5p, hsa-miR-6886-3p, hsa-miR-6889-5p, hsa-miR-6892-3p, hsa-miR-7106-5p, hsa-miR-7108-5p, hsa-miR-7155-3p, hsa-miR-7156-3p, hsa-miR-769-3p, hsa-miR-7703,
hsa-miR-8057, hsa-miR-8064, hsa-miR-8485, hsa-miR-876-5p, hsa-miR-887-5p, hsa-miR-93-5p, hsa-miR-938, hsa-miR-95-5p, hsa-miR-98-5p
